Tabernanthe iboga: curated Gene Ontology annotations
Source: UniProt-GOA
Evidence codes: IDA direct assay; IMP mutant phenotype; ISS sequence or structural similarity

endoplasmic reticulum (cellular component, GO:0005783)
- PAS1 (Precondylocarpine acetate synthase 1): located in, ISS
- PAS2 (Precondylocarpine acetate synthase 2): located in, ISS
- PAS3 (Precondylocarpine acetate synthase 3): located in, ISS

endoplasmic reticulum membrane (cellular component, GO:0005789)
- I10H (Ibogamine 10-hydroxylase): located in, ISS

nucleus (cellular component, GO:0005634)
- CorS (Coronaridine synthase): located in, ISS
- TabS (Tabersonine synthase): located in, ISS

vacuole (cellular component, GO:0005773)
- PAS1: located in, ISS
- PAS2: located in, ISS
- PAS3: located in, ISS

vesicle (cellular component, GO:0031982)
- PAS1: located in, ISS
- PAS2: located in, ISS
- PAS3: located in, ISS

alkaloid metabolic process (biological process, GO:0009820)
- PAS1: involved in, IDA PMID:31364847
- PNAE3 (Polyneudridine aldehyde esterase-like 3): involved in, IDA PMID:31364847
- N10OMT (Noribogaine 10-O-methyltransferase): involved in, IDA PMID:31364847; involved in, IDA PMID:30030374
- CorS: involved in, IDA PMID:31364847; involved in, IDA PMID:32066966; involved in, IMP PMID:32066966
- PNAE2 (Polyneudridine aldehyde esterase-like 2): involved in, IDA PMID:31364847
- PAS2: involved in, IDA PMID:31364847
- PAS3: involved in, IDA PMID:31364847
- TabS: involved in, IDA PMID:31364847
- PNAE1 (Polyneudridine aldehyde esterase-like 1): involved in, IDA PMID:31364847
- DPAS1 (Dihydroprecondylocarpine acetate synthase 1): involved in, IDA PMID:31364847; involved in, IDA PMID:36198083
- I10H: involved in, IDA PMID:31364847; involved in, IDA PMID:30030374
- DPAS2 (Dihydroprecondylocarpine acetate synthase 2): involved in, IDA PMID:31364847; involved in, IDA PMID:36198083; involved in, IMP PMID:36198083

O-methyltransferase activity (molecular function, GO:0008171)
- N10OMT: enables, IDA PMID:31364847; enables, IDA PMID:30030374

alcohol dehydrogenase (NAD+) activity (molecular function, GO:0004022)
- DPAS1: enables, IDA PMID:36198083; enables, IDA PMID:31364847
- DPAS2: enables, IDA PMID:31364847; enables, IDA PMID:36198083; enables, IMP PMID:36198083

hydrolase activity (molecular function, GO:0016787)
- PNAE3: enables, IDA PMID:31364847
- PNAE2: enables, IDA PMID:31364847
- PNAE1: enables, IDA PMID:31364847

identical protein binding (molecular function, GO:0042802)
- DPAS1: enables, ISS
- DPAS2: enables, IDA PMID:36198083

isomerase activity (molecular function, GO:0016853)
- CorS: enables, IDA PMID:31364847
- TabS: enables, IDA PMID:31364847

monooxygenase activity (molecular function, GO:0004497)
- I10H: enables, IDA PMID:31364847; enables, IDA PMID:30030374

oxidoreductase activity (molecular function, GO:0016491)
- PAS1: enables, IDA PMID:31364847
- PAS2: enables, IDA PMID:31364847
- PAS3: enables, IDA PMID:31364847

protein homodimerization activity (molecular function, GO:0042803)
- DPAS1: enables, ISS
- DPAS2: enables, IDA PMID:36198083
